microRNA: mmu-miR-301a-3p
Species: Mus musculus
Database: DIANA-TarBase v9

Targets supported by HITS-CLIP (3544):
Nol11, St3gal5, Map3k13, Ncapg2, Rnpc3, Dnajc13, Atp5f1a, Gtf3c3, Pepd, Kiz, Cd180, Cd83, Abcc5, Dnm1l, Inpp5k, Nudt4, Zfp110, Dpp4, Slc22a23, Thoc5, Snw1, Dhx15, Psen1, Lpp, Prdx3,
Togaram1, Arl8b, Scaf11, Fzd7, Tet1, Ptprd, Sqstm1, Txndc11, Wdr47, Prickle2, Map4k3, Nkap, Arfgap1, Ndufb11, Nudt7, Brms1l, Ppwd1, Nup93, Crot, Ctcf, Fasl, Xiap, Slc31a1, Sntb2, Megf10,
Samd8, Nr2c2, Gcnt1, Jak2, Bcl11b, Ccnd3, Larp4, Copa, Elavl1, Dusp2, Mindy1, Lmtk2, Wdr82, Pzp2, Dcbld2, Tnrc6c, Gpr146, Rapgef4, Obi1, Tyk2, Purg, Gcc2, Zfp365, Nedd4, Uox,
Tmem62, Nr2c1, Ccnj, Parp9, Rabep1, Sec16b, Gabarap, Zfp395, Dgke, Gnb1, Itgb5, Csk, Gigyf1, Tmem70, Dsg2, Usp53, Basp1, Lamc1, Kmt2a, Lrrc58, Zdhhc6, Fbxw7, Kat2b, Edem1, Zbtb37,
Foxj3, Vamp4, Cox5b, Ppm1d, Amotl2, Vps33a, Rock1, Dapk1, Ypel3, Dock10, Taf9, Trio, Lmo2, Hycc1, Klf11, Chst14, Ilk, Fto, Tmco1, Ifi44, Cmah, Smad5, Slc10a3, Plpp5, Zbtb38,
Ino80, Rassf4, Rimoc1, Adcy6, Sfr1, Cltc, Foxn3, Cpb2, Ubr2, Trim32, Usp48, Abcc4, Ube2r2, Smug1, Lzts1, Rnf38, Atp11c, Nucks1, Tbl1xr1, Rictor, Slc30a9, Pls3, Afm, Ttc39b, Slc25a12,
Mob4, Ubxn4, Dnajc21, Ankrd40, Ndel1, Pole, Fstl1, Hmox2, Stx18, Foxo1, Plekhg2, Psmd1, Cul4a, Snrnp200, Fbrsl1, Tle4, Inafm2, Atxn1, Nin, Myo5a, Usp32, Ryr2, Stard13, Cd200, Ccl25,
Pura, Atrx, Tbcel, Rsrp1, Rnf111, Rabl6, Txndc16, Nek6, Tiam1, Gucy1a1, Ppp2r1a, Ube2c, Pros1, Leap2, Cxcr4, Kctd18, Zfp827, Zfp677, Abca6, Mis18bp1, Desi2, Msn, Gltp, Ereg, Lpcat1,
Dll1, Pkd1, Baz1b, Avpi1, Gm37240, Smarca5, N4bp2l2, Cwc25, Stag2, Nfkb1, Mcm7, Ophn1, Ccdc34, Nmt1, Mrtfa, Gpr18, Thrap3, Phf20, Osgin2, Fbxo21, Arl5a, Sirpa, Cd99l2, Tec, Eif4g3,
Rmnd5b, Rsrc2, Ccnt2, Phf12, Nup155, Kmt2b, Rorc, Smg7, Nf1, Fnbp1, Abi1, Sobp, Acsl1, Pde4b, Ccdc88a, Ube2d1, E2f2, Socs2, Tiparp, BC004004, Ikzf3, Ppp1r21, Mtfr1l, Frmd5, Lrrcc1,
Ephb4, Arrb1, Clybl, Phlpp2, Prkar2a, Runx1t1, Gigyf2, Hmbox1, Hnrnpc, Ssh1, Klhl13, Filip1l, Srd5a1, Habp4, Cxcl12, Atf7, Zfta, Stradb, Cers6, Tsnax, Ddx10, Gtpbp4, Tbc1d30, Aldh5a1, Tmc7,
Gpd2, Peak1, Cysltr1, Cdh2, Smarcad1, Stim2, Bltp2, Slc22a5, Cdk12, Plec, Smad2, Ubl4a, Xirp2, Gabarapl1, Gtf2f1, Pi4k2b, Golga4, Tfr2, Dnaja1, Mia3, Slc45a4, Gimap1, Frk, Trpm7, Rab1a,
Ldhb, Uhrf2, Fkbp9, Ttyh3, Bbip1, Cstf3, Tsn, Stat1, Runx3, Tob2, Nck2, Usp19, Ipcef1, Coq10a, Msc, Aox1, Uba3, Htra2, Bbc3, Nr2f2, Pde12, Eif4e2, Map3k2, Ldlrad4, Slain1,
Cd28, Sh3pxd2b, Serpind1, Mycl, Qars1, Ncor1, Smc4, Sesn1, Gen1, Zdhhc9, Pparg, Tbc1d23, Slc25a46, Far1, Bzw1, Ar, Zfp90, Bcat1, Zfp655, Map3k11, Srxn1, Mrpl3, Dync1li2, Slc30a1, Flnc,
D16Ertd472e, Eny2, Nelfcd, Szt2, Acss1, Pcgf3, Rb1, Pla2g4e, Tmem165, Patl1, Epb41l2, Synrg, Zfp281, Fyb1, Wdr20, Hat1, Lpxn, Slc4a7, Slc6a6, Lrp10, Bcorl1, Aox3, Xpo5, Ak3, Bag6,
Rnf181, Nosip, Uba1, Zscan29, Col1a1, Snip1, Dnajb6, Dda1, Fbxo45, Abcc9, Magt1, Ahctf1, Pum2, Efr3a, Hnrnpul2, Lrp1, Irf1, Ppia, Ccng1, Ppp1r2, Memo1, Chchd3, Ogdh, Ebf3, Ndufa6,
Melk, Rnf146, Sgpp1, Adipor2, Usp47, Rora, Mid2, Rnls, Ndrg1, Twsg1, Akap11, Mrs2, Ddx23, Rbm27, Cbx4, Ide, Slco1b2, Hhex, Setbp1, Stard9, Comtd1, Necap1, Creb3l3, Stk25, Herc3,
Zkscan1, Adnp2, Atl2, Cd53, Cd274, Ubr1, Kbtbd11, Gpr174, Ulk3, Cpeb1, Dglucy, Tbca, Gpr22, Kmt2e, Ssh2, Uba6, Yrdc, Pafah1b1, Cdc14a, Cdk1, Arih1, Gars1, Eml4, Sppl2a, Sidt2,
Ammecr1l, Atp11b, Jam2, Acbd3, Mthfr, Dip2b, Il18rap, Sorl1, Glcci1, Pus10, Timm50, Capg, Hao1, Sh2d3c, Actn4, Bclaf1, Virma, Pigk, Nags, Arhgap29, Usp39, Pask, Macf1, Diaph2, Kif20b,
Zfp568, Luzp1, Mrm3, Angptl2, Otud7b, Csnk1d, Bicc1, Fam135a, Alg14, Skic2, Sirt1, Anxa6, Rgn, Lats1, Smim7, Amot, Rnf14, Rest, Ubap2l, Mipep, Mfsd2a, Stox2, Cep85l, Plscr3, Dazap2,
Cct4, Tpst2, Adgre1, Rassf3, Ppm1e, Pgrmc2, Vps37b, Idh3a, Ythdc2, Fam219b, Tpm4, Got2, Zyg11b, Lonp2, Cpt1a, Rif1, Prkd3, Prkca, Ranbp10, Map2k7, Gpcpd1, Numa1, Frs2, Csnk1g1, Scfd1,
Fam53b, Dhx40, Nktr, Fgb, Atxn2, Nrdc, Mat2a, Ptpa, Mapk1, Lrrc41, Myod1, Tmem19, Iffo2, Prpf40a, Ipo11, Ing3, Plpp7, Jcad, Klhl25, Oat, Iqgap2, Uap1l1, Cip2a, Pogz, Gnpnat1,
Eif4g2, Rgs5, Fam168b, Trmt13, Pou2af1, Chuk, Arid1a, Brwd3, Myo5b, Mbnl2, Anapc4, Frmd6, Kbtbd4, Fancf, Akap10, Nup153, Zbtb39, Eci2, Chmp2a, Slbp, Sar1b, Smoc1, Zbtb26, Kmt2d, Gskip,
Wdr1, Crls1, Nptn, Cul2, Ncor2, Thoc1, Mmgt1, Wdr3, Ppp1r16a, Wbp11, Ankrd12, Pdhx, Aplf, Tmem123, Calu, Rps6ka1, Sec24d, Syvn1, Enpp5, Pid1, Tmem127, Arid5b, Helz2, Pank1, Mtss1,
Emc1, Fst, Mtbp, Epha1, Cnot11, Zfp518a, Mdn1, Mfsd12, Zfp280c, Trib1, Gse1, Pex5, Slc25a1, Irf2bp2, Rassf1, Mtmr1, Nr1d2, Necap2, Smim20, Tent5a, Ctc1, Phka2, Uqcrc2, Abcf3, Med15,
Cdc25a, Retreg2, Pcmtd2, Ptgfrn, Ankrd17, Arhgap1, Efhd2, Fam117b, Tusc1, Gas7, Taok1, Lonp1, Tfdp2, Txlnb, Srsf2, Tbpl1, Ndfip1, Msantd7, Stbd1, Ak2, Ubtd2, Cttnbp2, Anxa4, Arhgef18, Bmi1,
Erap1, Mprip, Ankhd1, Ttc17, Rfwd3, Adam12, Btbd7, Ubp1, Map3k5, Stxbp5, Dlgap5, Bmp7, Cds2, Ferry3, Arid4a, Wdr59, Lypla1, Hnrnpr, Zxdb, Eif1ad, Isy1, Zfp36l2, Tmem245, Stag1, Srbd1,
Pigh, Bbs2, Trps1, Klhdc8a, Usp49, Sft2d2, Arhgef10, Anapc13, Eng, Myoz2, Nxpe2, Qki, Ptpn22, Parvb, Neo1, Pcnx3, Sec24b, Dnajc11, Kctd11, Rc3h2, Srsf10, Pigu, Dync1h1, Atl3, Cav2,
Ankib1, Rap2c, Slc35g1, Ints4, Trim23, Btbd8, Bach2, Prrc2b, Cggbp1, Mettl27, Dcaf10, Fam8a1, Syncrip, Abhd13, Rasal2, Mrpl53, Trip12, Hipk1, Vars2, Dennd6a, Abce1, Gm49380, Crebl2, Zfp638, Senp5,
Kbtbd2, Bcl2, Fbxo11, Gng12, Senp7, Golga2, Tmem64, Kmt5a, H2-DMa, Cyp4a14, Zzz3, Prmt9, Rexo2, Dmrta2, Ptar1, Usp20, Get4, Rcor3, Dync1li1, Dlg1, Plk3, Satb1, Rdh13, Gga3, Pnrc1,
Ticrr, Diaph3, Zfp445, Kdelr2, Zfp873, Mtdh, Ripk2, Atad5, Sptan1, Csf2rb2, Add1, Dusp7, Tshz1, Galnt1, Rrn3, Spdl1, Dyrk2, Dennd1b, Dnaja2, Rbbp9, Lrp12, Lta4h, Rbl1, Rnf115, Kcnk5,
Plekhf2, Canx, Flad1, Dstyk, Pafah1b2, Ncdn, Pcgf5, Trim28, Cxadr, Cse1l, Hnrnpk, Gulp1, Nbeal1, Caprin2, Cars1, Nedd4l, Nsd1, Matn2, Afg3l2, Tab3, Arf3, Gbp2, Ugp2, Chml, Cacul1,
Lclat1, Mbd1, Nsd3, Ube3a, Keg1, Rab34, Gapvd1, Cfi, Gphr, Zfp871, Atf7ip, Thumpd3, Ccdc186, Ing5, Vps13b, Mark3, Ahcyl2, Igdcc4, Ckap2l, Rtca, Tdrd3, Ctnna1, Mpdu1, Wasl, Rubcn,
Brd8, Nudt5, Pdk1, Rabac1, Mrgbp, Fzd3, Atrn, Naa38, Prox1, Bhlhe41, Unc119b, Gyg1, Lcor, Frmd4a, Rock2, Appl2, D5Ertd579e, Psat1, Csnk1a1, Ncoa2, Cebpz, Hip1, Mrps31, Ctr9, Myo1g,
Eif1a, Tmem131, Pias2, Wars2, Palld, Yes1, Insig1, Wrn, Ireb2, Mrps27, Lrch1, Rars1, Gdi1, Rapgef2, Cd36, Zranb3, Obscn, Gpc1, Mink1, Mylip, Gdi2, Pxdn, Uba2, Tnpo3, Rarg,
Tbx18, Thoc2, Tmem39a, Seh1l, Hp1bp3, Wdfy4, Sucla2, Ccng2, Cpox, Luc7l3, Rcor1, Tmem45a, Tbx3, Tipin, Ark2c, Ubn1, Glyctk, Phc3, Spart, Nup62, Cpped1, Celf2, Anapc2, Tram2, Adamts13,
Plek, Ago1, Efcab14, Snx13, Ccnq, Ptpn4, Kpna1, Flna, Acvr2a, Nos2, Tcta, Nup88, Phf19, Klhl9, Rmnd5a, Bgn, Eif2ak1, Trak2, Kank2, Arhgap35, Mylk3, Mxi1, Cptp, Slc30a7, Pik3cb,
Mtm1, Cnot8, Tnfaip8, Tm9sf3, Fhip1a, Mitf, Wdfy3, Xpo4, Septin2, Slc43a2, Ranbp9, Dcaf13, Gprin3, C2cd5, Gde1, Vav3, Nfatc3, Wdr44, Timp2, Ell2, Elk4, Arap2, Utp20, Trappc8, Wdr26,
Cdk17, Dennd4c, Otud4, Il6st, Rgmb, Mtmr9, Lmbr1, Elf4, Lbh, Cul1, Ppp2r2a, Nfrkb, Sel1l, Akr1a1, Apobec3, Htt, Abhd17c, Mtln, Cat, Prrc2a, Stc1, Cep76, Nek7, Bmpr2, Rassf8,
Tmem63b, Il13ra1, Eef2k, Ncstn, Plcd1, Pakap, Svil, Mcur1, Maz, Hnrnpll, Dipk1a, Tmem50b, Zfp937, Tasor2, Tfdp1, Cd47, Crebrf, Plrg1, Zfp748, Asns, Znrf1, Abl2, Slc3a2, Kpna4, Pde3b,
Dock7, Tpp2, Il3ra, Prrx1, Phf14, Niban1, Tesk2, Akr7a5, Dlg3, Crnkl1, Pdcd6, Ccdc124, Kdm7a, Tmx1, Tmbim6, Cast, Angpt1, Rap1b, Myh10, Ralgps2, Smim14, Usp9x, P2ry1, Flnb, Inpp4b,
Tbc1d12, Itm2a, S1pr1, Cdc73, Il2rb, Pank2, Bptf, Nhs, Maged1, Mvp, Vtn, Prr15, Sp3, Micu3, Sema7a, Ubxn7, Abhd3, Golph3, Sec61a1, Rragd, Lrp6, Itprip, Ptpn1, Nlk, Scn4a,
Olfml3, Rbpms, Eno1, Bicra, Sc5d, Cux1, Serinc1, Epha7, Atg16l1, Dip2a, Pvr, Ifrd1, Oxct1, Abca3, Gm49320, Taf10, Srp72, Tmem167, Lyst, Eps15, Klf4, Wtap, Anks1, Mcm5, Prkd2,
Gpd1l, Rapgef6, Ap4e1, Sbds, Cdkn1b, Arhgap12, Tbc1d15, Cog6, Zmat3, Trim68, Anapc1, Rnf44, Ccdc47, Myog, Rab11b, Dnajc24, Hc, Bms1, Shc4, Rnf213, Usp8, Wwc2, Gabpa, Coq5, Nudcd1,
Mphosph8, Smarcc2, Aqp11, Jagn1, Unc45b, Ago2, Slc35f5, Gbe1, Eif4a2, Ryk, Rtp4, Wasf2, Slc17a6, Pum1, Rnf150, Pex19, Itpripl2, Fry, Afdn, Srebf2, Fktn, Smad7, Grb14, Fcho2, Cops3,
Cpsf1, Heatr5b, Dcp2, Tob1, Snx9, Ier3ip1, Cav1, Gm57857, Cep97, Naa50, Clic4, Fam120b, Slf2, Nfe2l1, Iars1, Kdm2a, Rttn, Ern1, Pms2, Chst15, Esyt2, Gfm2, Ptbp3, Nemp1, Hoxc11,
E2f7, Zbtb41, Parp3, Zfp382, mt-Cytb, Prkar1a, Atp8b1, Tmem168, Arhgef12, Synj1, Klhl28, Itga4, Arl6ip5, Pwwp2a, Rad51b, 0610030E20Rik, Etv6, Ptpn3, Rbm12b2, Arid4b, Hectd1, Htr1b, Zdhhc20, Ddi2, Zbtb18,
Slf1, Uroc1, Fos, Pdzd11, Rpp14, Psmd11, Dtna, Tmem170b, Rp2, Pcdh7, Scamp1, Zdhhc14, Tnfaip3, Hspa4, Zdhhc17, Pak6, Stip1, Plaa, Hsph1, Gnaq, Arpp19, Idh1, Rtp3, Tex30, Sema6d,
Decr1, Vangl1, Mrps24, Max, Arpc1a, Gtf2a1, Fbxo3, Zap70, Ugt2b1, Dpy19l4, Hoxa5, Nemf, Tcf25, Tnrc6a, Cfap97, Sp4, Ctdspl2, Larp4b, Ints10, Suox, Washc4, Dock9, Xrn2, Osbpl2, Acot13,
Inip, Myo1f, Kif13b, Pfkp, Pak3, Arf1, Klhdc3, Cytip, Gpd1, Plk2, Pard3, Yipf6, Sort1, Rars2, A1cf, Slc8a1, Nek4, Sox11, Slc38a2, Hmgcs1, Pfas, Hic2, Sp2, Camk2d, Zc3h4,
Pals1, Plekhg5, Atp2a2, Azin1, Egr1, Pggt1b, Map4, Mrpl33, Otud1, Cyc1, Ptger4, Trap1, Xab2, Vim, Ankrd52, Ccdc6, Anxa7, Dcun1d3, Ldah, Mon2, Slc16a1, Smpd5, Slc44a1, S100pbp, Arl5b,
Upf3b, Phldb1, Rev1, Kdm4b, Sgk1, Esd, F9, Crem, Micu1, Eva1b, Golt1b, Zfp933, Sf3a3, Kdm5d, Cdk16, Ralgapb, Ppp1r12a, Crtam, Hps1, Adsl, P2ry10b, Atp11a, Stk35, Vmp1, Kctd3,
Kdm5b, Med23, Npat, Ilf3, Sec24a, Rogdi, Dhx35, Ncbp1, Dock1, Cox15, Eya3, Zfp644, Cgrrf1, Hira, Csrp2, Fbxw11, Snap23, Vav2, Notch3, Etfb, BC005537, Hdgfl2, Prrt2, Acox2, Hk1,
Sod2, Rps6ka5, Trim44, Ogfod1, Samd4b, Gata1, Slc71a2, Fndc3a, Ift46, Psma1, Lgals8, Zyg11a, Depp1, Cpt2, Sympk, Ptp4a2, Wdr11, Bcam, Ca13, Lamp1, Polr2a, Gtf2h1, Rab21, Rbm24, Myo10,
Mgll, Knl1, Enpp4, Slamf7, Tet3, Cdc40, Nt5dc2, Ebag9, Ppp3ca, Lmbr1l, AU040320, Slc7a2, Apaf1, Musk, Aak1, Aco2, Emb, Trmt10c, Rgs16, Cyth3, Zbtb7a, Hnrnpu, Exosc9, Xkr5, Pigt,
Pum3, Sema3d, Zfp275, Babam1, Itm2b, Dram2, Zeb1, Srrm2, Ogt, Sgms1, Luc7l2, Strn4, Wwp1, Slc30a5, Rfx3, Kmt5b, Cenpx, Ing2, Plekhm1, Asah2, Dpysl2, Tlcd3a, Lmbrd2, Mef2c, Nfatc1,
Slc16a10, Skap2, Xpo7, Dhrs7c, Cdk19, Apmap, Rsu1, Xrcc2, Ell, Rab2a, Synj2, Phaf1, Pkm, Brf1, Afg1l, Foxa1, Ccdc50, Sec22b, Nid1, Tjap1, Tenm3, Elk3, Syce2, Synpo2l, Rprd2,
Fnip2, Ammecr1, Ikzf4, Ash1l, Gpbp1, Fmnl2, Calm2, Spryd3, Wwtr1, Cdk13, Hdac7, Atg4c, Pdhb, Tram1, Hjv, Igf1r, Tmem59, Bahd1, Atp13a3, Ppp3cb, Nav2, Ppp1r10, Setx, Mga, Ube4a,
Ncapd3, Zfp282, Vps13c, Ccdc71l, Akr1c19, Nus1, Nfkbia, Socs7, Tlr13, Casd1, Fnip1, Purb, Cops2, Zzef1, Fkbp1b, Tepsin, Gsap, Homer1, Uimc1, Glg1, Sigmar1, Abi2, Oaz1, Supt20, Mecom,
Ezh1, Med1, Kctd10, Prkdc, U2af1, Cdkl5, Serhl, Rad54l2, Pigw, Med21, Simc1, Gpr34, Tcirg1, Gys1, Sec16a, Limd2, Mnt, Adamts1, Akap8, Ndufv1, Pgm2l1, Dock2, Ankfy1, Clk4, Kdm3a,
Cyrib, Pdlim3, Ipp, Arhgap20, Epc1, Mtmr14, Hmgb2, Arhgap32, Parg, Chd9, Klhl24, Creb5, Vangl2, Mecp2, Aup1, Arl15, Thop1, Pdik1l, Sec31a, Otulin, Gfod1, Pex11a, Bcl9l, Rab14, Bfar,
Fmnl3, Hnrnpul1, Atp1b3, Relch, Alkbh5, Clk1, Abcb8, Ccnb2, Sf3b1, Gcn1, Bod1l, Asb15, Klf9, Pgap1, Rbpj, Vbp1, Miga1, Nampt, Ampd3, Galnt7, Lhfpl6, Atg14, Acsl4, Lrch3, Dmxl1,
Tox, Sgcb, Atp8b2, Gnmt, Atrip, Marcks, Rasa3, Fbxw8, Jmjd1c, Rnf13, Osbp, Tmem43, Abat, Dnajc2, Aplp2, Skida1, Pik3r4, Aste1, Cdc123, Spag9, Bmp1, Agfg1, Wdr75, Nacc2, Pik3c2a,
Kdm4a, Mrps2, Rgl1, Cep350, Fkbp1a, Psmc4, Eif2b5, Ripk1, Axin2, Ccdc93, Lin7c, Mllt3, Lnx2, Rab35, Mettl5, Phf3, Pgm3, Tmem160, Ahnak2, Cant1, Wbp4, Atp6v1b2, Pacs2, Manea, Brwd1,
Rsbn1, Pcnt, Flot2, Jmjd8, Ubl7, Fubp1, Rabggta, Zfp236, Farsa, Nsf, Gtpbp2, Itpk1, Senp6, Stk40, Wdr33, Copg1, Peli1, Dnajb14, Mafb, Aff1, Rcc2, Paqr7, Szrd1, Zbtb11, Fermt3,
Derl2, Braf, Slc16a7, Heatr5a, Col5a1, Ctsc, Sptssa, Fbxo34, Ubc, Eif4e3, Lmo7, Ctdspl, Zfyve9, Sdhaf4, Zcchc17, Atp2c1, Bcl2l11, Zfp516, Chm, Sh3bp5, Cdc27, Pip4k2c, Ltn1, Trak1, Raph1,
Pkn2, Tbrg1, Eif3l, Coa5, Samd9l, Anxa3, Hbp1, Foxj2, Tent4a, Klhl20, Gc, Osbpl3, Pea15a, Ppp6r1, Papola, Cry2, Zfp740, Tspan3, Casc3, Akr1c13, Cnih1, Zbtb10, Naa15, Klf3, Eif5,
Dcun1d4, Vps18, Chd3, Hnrnpa2b1, Mllt6, Pcca, Leprotl1, Elp2, Rnf138, Klf13, Sfpq, Fndc3b, Llgl1, Ubr5, Ddx49, Cdk2, Gon4l, Lrrc47, Taf9b, Pik3c2b, Lmod3, Ankrd44, Bltp1, Clip1, Paxip1,
Golph3l, Mms19, Abcg1, Pan3, Uqcrc1, Sh3bp2, Pmpcb, Nup58, Pnisr, Cnep1r1, Ahnak, Macroh2a1, Mycbp, Tent5c, Kif23, Phyh, Rsbn1l, Ltbp1, Ikzf5, Ints13, Ankle2, Cnot7, Nab2, Usp27x, Eea1,
Myl12b, Mrpl13, Zbtb33, Clcn6, Tor1aip2, Map3k20, Rpn2, Abcb7, Dicer1, Haus6, Zfhx3, Rpl35a, Cited2, Lrrk1, Map4k2, Lrba, Tpp1, Atxn3, Rap1a, Clcn3, Plscr2, Srpk1, Aebp2, Rgs2, P2ry10,
Abhd4, Ptov1, Tango2, Cbx6, Sorbs2, Ncam1, Inpp5d, Pdgfa, Cep43, Sertad2, Nedd1, Apob, Naa25, Sptbn1, Nt5e, Map3k1, Sik3, Chd1, Kctd12, Il2rg, Dnmt3a, Rpa2, Mfap3l, Pten, Fbxo5,
Jak1, Atmin, Mier1, Tmed3, Mtpn, Spry2, Entpd5, St3gal2, Foxn2, Sphk2, Diablo, Ptbp2, Gfi1, Hsd17b10, Cfdp1, Ptprk, Psap, Nup37, Peg3, Dennd10, Upf3a, Sema3a, Antxr2, Cct8, Cd24a,
Thap2, Irf6, Fancb, Nme1, Fus, Mast2, Vps4b, Foxf2, Mapk14, Usp3, Rab5c, Ccar1, Abcc1, Ints3, Ddx3y, Ssx2ip, Prkaa2, Vgll3, Akt1, St8sia4, N4bp2, Pdia3, Tmem263, Slc20a1, Ddx31,
Ahr, Clasp1, Kdm6b, Noct, Tmem131l, Jade3, Nceh1, Dysf, Ranbp6, Akap9, Lsm14a, Arpc4, Phip, Cmc1, Herpud1, Mfge8, Pigc, Slc30a6, Ttn, Cdk18, Pde7a, Kif4, Ptpn2, Ugcg, Diaph1,
Ipo7, Bmpr1a, Rnf217, Suv39h1, Sft2d3, Dnajb9, Kdelr1, Slc10a5, Kcmf1, Rnf113a2, Fars2, Birc6, Med27, Slc25a42, Ercc6l2, Ankrd28, Tmed5, Myc, Skor1, Cdc37, Mcts1, Adam19, Dynlt3, Nbdy, Abcc2,
Wfs1, Rnf10, Hsp90b1, Hltf, Anapc5, Ppp2r5d, Ubxn2b, Ktn1, Btbd10, Rdh7, Fam174b, Srebf1, Etnk2, Prdx1, Atxn7l3b, 2310057M21Rik, Gatad2b, Tbc1d5, Kin, Klf2, Rbm45, Themis, Kif13a, Tmem65, Ash2l,
Nbn, Gopc, Irf2bpl, Nbeal2, Myom2, Dcaf11, Ints2, Cemip2, Appl1, Acbd5, Oga, Selenop, Msh3, Bcl6, Shc1, Smim30, Tsr1, Tcaf1, Bambi, Slc6a9, Ubqln2, Vps39, Med24, Zfp455, Tmx4,
Ankrd50, Fbxl20, Pola1, Cep55, Rhoq, Rdx, Nfic, Hivep2, Tbc1d14, Adrb2, Stx6, Btaf1, Ppfibp1, Pcmt1, Rasd1, Ubfd1, Ralbp1, Myadm, Ythdf2, Zmiz2, Usp42, Hdac2, Naa30, Abcb1b, Tbc1d1,
Tmem60, Fhip2a, Spop, Srfbp1, Cnot1, Pds5a, Ripor1, Fasn, Mrpl10, Cp, Dync1i2, Fgfr1, Pitpnm2, Fam193a, Med14, Slc6a8, Fam32a, Eif2d, Top2a, Gpam, Sgo1, Yy1, Mfap3, Herc1, Prkaca,
Mef2a, Lsm6, Rlim, Rxra, Creb1, Zfp292, Tmx3, Plcb4, Msi2, Rc3h1, Srsf1, Snx30, Daxx, Khdrbs3, Ywhab, Smarcd2, Tnf, Mastl, Hnrnpa0, Ddx5, Tia1, Ralgapa2, Man2a1, Mettl16, Impa2,
Tnrc6b, Zfp322a, Tacc1, Llph, Irx3, Tgfbr1, Sf3b3, Ces2e, Cep170, Tab2, Klhl22, Ttk, Ubr4, Slc35a5, N4bp1, Dctn6, Usp14, Ro60, Ttc7, Uggt1, Ctbp2, Plpbp, Snx4, Tshz3, Anln,
Stau2, Celf1, 2410004B18Rik, Calcoco1, Aamp, Dst, Pnn, Cenpf, Ifnar1, Chchd1, Ccnd2, Pygl, Dclre1c, Senp2, Tapt1, Camta1, Ppp6c, Oxsr1, Mindy3, Carmil2, Tax1bp1, Copb1, Pbrm1, Pdha1, Ikbip,
Col4a1, Pigg, Snupn, Tgif1, Psmd3, Ywhae, Gsk3a, Fryl, Prune2, Aff4, Nherf2, Akap1, Iws1, Slc38a10, Agtpbp1, Ergic1, Dsc2, Proc, Vcf1, Raver1, Rspry1, Arl6ip1, Exoc2, Ncoa3, Cbx5,
Sdc4, Rasa1, Crybg1, Zfp113, Stk38l, Fads3, Zfp654, Ptprj, Tex2, Snhg4, Map4k4, Syf2, Pde2a, Rpl12, Castor2, Pla2g12a, Mfn2, Myorg, Zmynd11, Rbbp6, Zcchc7, Gpm6b, Trp53rkb, BC031181, Foxp1,
Nme7, Terf2, Jmy, Atp6v1c1, Mmut, Fam20b, Mief1, Tfrc, Znrf2, Hmgcl, Tm9sf2, Ints1, Wnk1, Kif16b, Lhfpl2, Rpl22, Bcl11a, Katna1, Repin1, Hspa4l, Ifi213, Emsy, Fat3, Gpat4, Paip2,
Anp32e, Rbm26, Piga, Kctd13, Cbll1, Uhmk1, Ccni, Mmp15, Tmpo, Mbtd1, Tex261, Actg2, Ttc14, Ifnar2, Ubqln1, Ube4b, Bclaf3, Arid5a, Dcaf15, Pth2r, Pank3, Lars1, Adh5, Arfgef1, Aldoc,
Trib2, Snx7, Ccnf, Ahsa2, Rce1, Sos2, Mapk8ip3, Ppp2ca, Mis12, Lipa, Mosmo, Sacm1l, Cttnbp2nl, Rab40c, Galnt9, Mid1ip1, Ptpn7, Zcchc2, Rtn3, Zc3h7b, Ca5b, Zeb2, Fzr1, Mier2, Gadd45a,
Smyd5, Wapl, Fam114a1, Ino80d, Txndc12, Pcnx1, Nisch, Mrtfb, Actr3, Msl3, Vdac2, Etfdh, Carm1, Yaf2, Ptgs2, Fam168a, Baz1a, M6pr, Nectin2, Map3k14, Sirt4, Dsp, Slc30a4, Apobec2, Cbl,
Ssr1, Sos1, Dmtf1, B4galt5, Cdc20, Nckap1, Smc1a, Coro1a, Cyld, Hadhb, Rps3, Prr14l, Qprt, Ppp4r3b, Tcf4, Septin6, Usp24, Dapk3, Ipo8, Rnf103, Gmps, Acvr1, Mindy2, Snapin, Thap11,
Ankrd6, Dpyd, Jph1, Zfp831, Galk1, Nars1, Mkln1, Txn2, Sike1, Ccne2, Stt3b, Hnrnpm, Cercam, Gm35315, Nif3l1, Slc16a6, Itpr1, Ppp1r9b, Akap13, Mapkapk5, Rrm1, Marchf8, Ddx3x, Pld2, Sulf1,
Dennd5a, Fyco1, Osbpl1a, Hook3, Spg7, Cpeb3, Snx27, Pfkfb1, Syngr2, Lims1, Strn3, Tgfbr2, Dcaf1, Tes, Acad12, Gstp1, Gstz1, Ppig, Mcm3, G3bp2, Fbxo33, Slc25a44, Strip2, Eogt, Crim1,
Oxa1l, Rassf2, Klf6, Ablim1, Gspt1, Ormdl1, Atf2, Kpnb1, Gm42688, Tcp11l2, Cert1, Pdcd1lg2, Pcx, Dph1, Polq, Zfp652, Kbtbd8, Gtf3c4, Stk17b, Zcchc24, Kdm5c, Deptor, Eno2, Cpsf4l, Snx18,
Apex1, Pln, Tulp4, Klhl31, Chst11, Gosr1, Ist1, St3gal3, Fam43a, Sdf4, Mbnl3, Dnajb1, Rragc, Ank, Gls, Slc25a51, Nagk, Trp53inp2, Tnfrsf21, Vasn, Clasp2, Usp38, Skic3, Lrrc8b, Atf6,
Smg1, Stk11ip, Mapk9, Gorasp2, St8sia1, Usf3, Alyref, Dio1, Itgb2, Zfp11, Pals2, Grn, Fgl2, Pcif1, Ccnl1, Tnnt1, Cfl1, Phospho2, Gpatch8, Gclc, Tanc2, Ddx27, Pla2g4a, Eef1a2, Alg10,
Fcrl1, Mdm4, Rigi, Frmd8, Cldnd1, Bche, Ermp1, Cyp1a2, Ephx1, B3glct, Pknox1, Whamm, Katnbl1, Plxna2, Ero1a, Apoh, Unkl, Nr3c1, Adm, Dcaf6, U2surp, Hps3, Cmpk1, Pmpca, Myo18a,
Fam98a, Pbx1, Otog, Azi2, Papolg, Arhgap21, Ccny, Zfp52, Gtf2e1, Gas2, Rfx5, Kras, Firrm, Wdr48, Gprc5b, Cbfb, Mlh1, Akirin2, Slc41a2, Kntc1, Zfp653, Fbxl5, Plagl2, Tmbim4, 6030458C11Rik,
Cct3, Cenpi, Rbbp4, Hnrnpdl, Usp25, Ctso, Sgpl1, Tpd52, Adam1a, Myo9a, Ppp1r15b, Mat1a, Kmt2c, Slc25a32, Cnot3, Sh3pxd2a, Fam107b, Laptm4a, Iqsec1, Fnbp4, Zfp592, Wdr55, Epc2, Tor1b, Hnrnpd,
Brd7, Psmd14, Phkg2, Nomo1, Smoc2, Wdhd1, Shmt2, Zfp800, Plcxd2, Golgb1, Ube3c, Rasa4, Sh3d19, Thoc7, Peg10, Zfp763, Pigx, Jazf1, Cox5a, Zfp39, Lars2, Minpp1, Ncapg, Abtb1, Atp10d,
mt-Nd5, Nr4a1, Yeats4, Prdm2, Phactr2, Slc4a1ap, Cdkn1a, Mapk6, Zfp148, Atxn7l1, Matr3, Csnk2a1, Cnot6, Syne2, Vcpip1, Rad17, Camsap3, Dnaaf9, Atg101, Alkbh3, Sash1, Vps54, Zc3h7a, Cog4, Slc23a2,
Pon2, Ccnl2, Tbx20, Sspn, Adnp, Tbx15, Baz2a, Smad4, Casp8ap2, Acsm5, Cd44, App, Nfx1, Hgs, Ptp4a1, Mthfd1, Amacr, 4930523C07Rik, Ipmk, Cyp27a1, B4galt6, Mast4, Sub1, Zfp367, Mdm2,
Glud1, Zmynd8, Soat1, Nfya, Mat2b, Mrps18a, Zhx1, Prdm16, Paip1, Zkscan8, Ttc3, Smyd2, Naa35, Prdm1, Fhip2b, Kif1b, Trappc4, Btla, Sec24c, Itsn2, Atg2b, Kat7, Adcy7, Map2k1, Bscl2,
Slc12a7, Vps26b, Asb8, L3mbtl3, Pcyt1a, Dnajc16, Gpt2, Sacs, Ggnbp2, Wdr7, Klhl5, Helq, Suz12, Usp2, Tmem150a, Khnyn, Pkdcc, Pink1, Slc19a2, Wac, A430005L14Rik, Flrt2, Pfkm, Gja1, Cpeb4,
Nek9, Polr1b, Cdk6, Sesn3, Cxcl14, Ugdh, Hipk3, Maml1, Mycbp2, Psme4, Ap4m1, Mettl6, Cyb5a, Gcdh, Kti12, Cxxc5, Slmap, Bivm, Mup3, Cdc50a, Mob3b, AI987944, Mrps5, Lta, Rnf157,
Nfu1, Kat6a, Auh, Cmas, Ipo5, Runx1, Pdlim5, Epb41l4b, Msl2, Polk, Pdk4, Lrrc40, Yme1l1, Rps6kb1, Nckap1l, Zfp426, Ostm1, Zfyve26, Rbm15, Dcph1, Tcp1, Fastk, Spred1, Zfp329, Ogfod3,
Maml2, Sfswap, Net1, Mex3c, Cbfa2t2, Emc7, Zfp26, Ubl3, Zbtb7b, Ice2, Nfia, Lpar6, Triobp, Map7, Fmnl1, Dnajc28, Vkorc1l1, Usp13, Klhl42, Tigd2, Man1c1, Pik3ap1, Ckap5, Rnf6, Bcl2l13,
Osbpl11, Pgp, Brd10, Akap6, Cdc42bpa, Tead1, Tuba8, Ppt2, Chd7, Csgalnact2, Srsf3, Vma12, Cks1b, Abca1, Slc39a10, Fam91a1, Abhd18, Polrmt, Cluh, Rin2, Tbc1d8b, Serpinb6b, Rnf145, Eif4e, Trip11,
Fech, Fosl2, Kif21a, Zfp141, Rgma, Ccdc141, Crat, Pbk, Acer2, Taok3, Aldh3a2, Rab23, Ep400, Setd2, Egr2, Arf6, R3hdm1, Hipk2, Vps35, Sik1, Gabpb2, Atp2b1, Mepce, Man1a, Acsm1,
Hsd17b4, Fgg, Ivns1abp, Mbtps2, Plekhm2, Lynx1, Cln8, Ube2v2, Fgfr1op2, Aspm, Tmem9b, Yipf5, Bcl7a, Vps28, Ddx51, Heca, Arrdc3, Znfx1, Adgrl1, Maf, Copg2, Akap7, Mpeg1, Ddx6, Zfp317,
Anxa8, Plcg1, Tent4b, Cyyr1, Pik3c3, Ing4, Atad2b, Dguok, Zfand5, Brd1, Gpnmb, Nup205, Wdr83os, Supv3l1, Tpr, Pigo, Cpne1, Eprs1, Ppa2, Gbf1, Cmtm6, Ptprg, Fbxo28, Sypl1, Phf20l1,
Mogs, Zranb1, Phf23, Ldlr, Orc4, Eif3a, Tmem87b, Cers5, Tent2, Qser1, Bcl2l2, Aldh18a1, Asph, Fggy, Tnfrsf1b, Polr3f, Gm45837, Gpi1, Kctd20, Prpf3, Cps1, Dlc1, Hivep3, Plod2, Lipe,
Psmc2, Mgat1, 3830403N18Rik, Itprid2, Tmem183a, Ythdf3, Ercc6, Hadh, AI837181, Calm1, Adk, Pno1, Med13, Ptcd3, Camta2, Puf60, Tmod1, Dcakd, Limd1, Marchf7, Cnksr3, Erlin2, Gjb2, Hars2, Wipf1,
Gask1b, Slc22a7, Nudt19, Mta2, Rasgrp1, Slc72a1, Pip4p2, Inhba, Gtf2b, Immt, Sdha, Gna12, Tmem87a, Myom1, Dhx57, Zfp622, Ndufs1, Fubp3, Fam117a, Hif1an, Gtpbp3, Ugt2b5, Met, Dhcr24, Rbsn,
Amn1, Trrap, Dtx3l, Dcaf8, Tns2, Bmp2k, Twf2, Hcfc2, Zmym2, C1galt1, Fem1b, Dnajc5, Zbtb4, Apbb1ip, Npepps, Arl4c, Lrp4, Tmem154, Lrrc2, Tspan32, Ankrd9, Bcap31, Zranb2, Adipor1, Cd151,
Gcnt4, Xpc, Clint1, Cd5, Ccdc8, Erbin, Son, Dnajb11, Vps13d, Arid1b, Abhd2, Mxd1, Slc18a2, Plekhm3, Kidins220, Cblb, Edc3, Tdrd7, Btbd3, Chst1, Btd, Cdin1, Hprt1, Rap2a, Kansl1,
Tsku, Dnaaf5, Srgap2, Arhgef11, Klf15, Vezf1, Setd5, Igsf8, Poldip2, Ksr1, Pcyt2, Slc39a14, Ppp2r3a, Lmln, Picalm, Orc3, Slc25a36, Fmr1, 2510039O18Rik, Pald1, Rtn4, Mysm1, Usp33, Hycc2, Tsc22d2,
Camsap2, Vegfa, Tcap, Hspa9, Ndor1, Vezt, Sun2, Lman2l, Syk, Supt6, Eepd1, Scarb1, Utp14b, Tacc2, Otc, Ylpm1, Cyp2d22, Gnptab, Tgfb2, Fzd5, Qrich1, Dennd11, Cnot6l, Eif3b, Dynll2,
Rapgef1, Lman2, Eps15l1, Ugt2b34, Rbx1, Slk, Prim2, Amz2, Myo6, Tlcd4, Fbxl19, Dip2c, Evi5, Cic, Socs5, Hif1a, St6gal1, Stau1, Susd6, Ehmt2, Trim21, Brinp3, Twf1, Ptgr3, Pcm1,
Cit, Rhobtb1, Arpc2, Zup1, Rab5b, Tmem109, Snx10, Cpsf6, Creb3l2, Mtmr4, Nap1l1, Nipa2, Chmp2b, Prnp, Mbnl1, Scyl3, Vamp1, G6pdx, Nipbl, Sh3rf1, Zswim7, Cd9, Mapk8, Jade1, Txndc5,
Srpk2, Abcf1, Dgkh, Dcp1a, Ptprc, Plekha5, Jtb, Cfl2, Spp1, Ric1, Trim33, Ago3, Dhrs11, Zfx, Zbtb1, Smurf2, Ap1g1, Lcorl, Hspg2, Mob1a, Zmym1, Usp22, Tnks, Card11, Trnt1,
Tdo2, Pole3, Cdk8, Cdc23, Wdr37, Abcg2, Egfr, Cand2, Cpne3, Dsel, 5031439G07Rik, Kansl3, Klhl15, Lpin2, Ap3s1, Git2, Megf8, Pi4k2a, Camk4, Cct2, Serp1, Sars1, Myg1, Iqgap1, Pds5b,
Narf, Riok3, Rai1, Fbxw2, Anxa5, P4hb, Txnip, Rnf122, Dexi, Klf7, Tnks2, Zfp82, Slc17a5, Dag1, Aig1, Arhgef2, Mtmr3, Focad, Lrig1, Papss2, H4c4, Ddhd2, Eif5b, Abraxas2, Parp4,
Zfp62, Ppil2, Cenph, Arid2, C1qtnf3, Ncbp3, Kdm6a, Timm44, Dnajc3, Psd3, Zfp706, 1110059G10Rik, Nr2c2ap, Pptc7, Lpcat3, Epb41l5, Cnr1, Exoc1, Ndufs8, Naf1, Tatdn1, Chmp3, Bach1, Pxk, Tmem185b,
Rnf11, Wee1, Lnpk, Smc2, Arhgef3, Pter, Adam10, 4833420G17Rik, Krit1, Mtf1, Hbs1l, Atp5f1b, Lratd2, Pde4dip, Zc3h12c, Heatr6, Hacd3, Klf10, Kdm4c, Sertad3, Mcm6, Dido1, Slc1a2, Ociad1, Arhgap4,
Sdad1, Acss2, Phyhd1, Coq8a, Trp53inp1, Map2k2, Kremen1, Large1, Aacs, Capza2, Fam149b, Skil, Cyp2j5, Nbas, Nsun4, Fignl1, Slco4a1, Psmc6, Prkaa1, Iqcc, Zmym4, Egr3, Chic1, Ephx2, Helz,
Nfib, Rnf2, Lonrf1, Ccnh, Il17ra, Olfm1, Cep192, Txlng, Parva, Myd88, Plod1, Dmpk, Tmem106b, Prdm15, Reck, Xxylt1, Ypel5, Setd7, Nfat5, Cramp1, Terf2ip, Uty, Myh14, Gramd1b, Tor3a,
Stk39, Sh3kbp1, Nono, Chd2, Stk4, Mapre3, Oplah, Dpagt1, Tardbp, Gk, Rreb1, Mdfic, Ipo9, Cd164, Pign, Snap47, Rprd1a, Mlec, Lix1l, Cdc37l1, Epas1, Sp1, Dipk2a, Sec23b, Azgp1,
Swap70, Ptpn14, Slc44a2, Unc13a, Prpf8, Lsm8, Neb, Park7, Cdon, Kat5, Phtf2, Ogdhl, Qng1, Bet1l, Preb, Akr1c12, Tmco6, Spen, Rbm33, Arhgap42, Bicd2, Gsk3b, Cflar, Wdr5b, Dnm2,
Ift70b, Stam2, Cdkal1, Mcrip1, Mphosph9, Mta3, Fnbp1l, Zfp451, Slc1a5, Pcmtd1, 1810030O07Rik, Septin11, Mbp, Elmo1, Mib1, Pwwp3b, Tmem184b, Ankrd10, Etf1, Scml4, Tm6sf2, Phkb, Cbx7, Sema6a, Emc10,
Vcam1, Hectd2, Smad1, Ecpas, Errfi1, Ccnt1, Crbn, Ahcyl1, Pip4p1, Fat1, Prkch, Tnpo1, Appbp2, Slc12a2, Csnk1g3, Ulk2, Sec61a2, Foxo3, Pgd, Tns1, Ube2g2, Calcrl, Gpr108, Rcn2, Nsun6,
Hectd4, Irak3, Zbtb20, Ech1, Inpp5f, Ube3b, Scd1, Bltp3b, Gna11, Pgap2, Hspa1b, Nup85, Rnf19a, Ppp1cb, Prpf18, Eif3j2, Larp1, Lgals7, Acad8, Rev3l, Myb, Pfkfb2, Hapstr1, Notch1, Nptx1,
Ctnnb1, Ift57, Nabp1, Fem1c, Golga1, Ccser2, Bckdk, Rnf41, Ranbp2, Alyref2, Morc2a, Hexb, Kif5b, Iars2, Hbegf, Gpr183, Rbm4, Ccr5, Fsd1l, Ubr3, Armcx1, Cad, Ubash3a, Atg2a, Gnpat,
Gm20604, Pfkfb3, Ubash3b, Cep120, Hddc3, Eed, Ccdc90b, Pmepa1, Mef2d, Tars1, Afg2a, Gbp5, Pdzd8, Ahdc1, Ywhag, Gstm6, Hadha, Agpat3, Degs1, Fbxo48, Blcap, Xrcc4, Septin7, Dot1l, Stimate,
Bbx, Pom121, Runx2, Eif2b4, Commd10, Cul3, Clock, St6galnac4, Bpnt2, Huwe1, Bkgd, Mynn, Lpgat1, Lima1, Ncaph, Inf2, Sall2, Agap1, Nhlrc3, Rassf5, Igfbp5, Arhgap5, Zfr, Api5, Cnot4,
Dlg5, Rb1cc1, Pirb, Eif2ak3, Fah, Ptpn9, Ark2n, Nol8, Erc1, Uxs1, Ripor2, Dnaja4, Tnfsf11, Ric8b, Ubn2, Arhgap18, Hnrnpl, Capn7, Fkbp2, Rnf216, 2510009E07Rik, Ikzf2, Scd2, Aggf1, Ip6k1,
Crk, Llgl2, Mtus1, Slirp, Ascc3, Gfm1, Rcan2, Ints6, Slc35b3, Tpx2, Caprin1, Pnpla8, Jarid2, Zfhx4, Slc25a16, Masp1, Eif4h, Gm42878, Gmds, Samtor, Poc5, Strbp, Nck1, Grk5, Taf5,
Rfx7, Arpp21, Chst3, Tmem51, Habp2, Scn5a, Abca8a, Slc25a3, Lrp8, Dkc1, Glyr1, Kpna6, Ep300, Mex3d, Srek1, Psmd2, Slc35b4, Slc9a8, Selenoo, Phf21a, Cap2, Ppm1l, Tomm20, Zfp91, Rab3gap1,
Mob1b, Spin4, Eef1akmt1, Zc2hc1a, Vps36, Fbxl17, Dhx9, Prkra, Sf1, Tmem94, Atp6v0a1, Pkia, Hdlbp, Skp1, Cln5, Cyp3a13, Ndfip2, Zdhhc21, Atosa, Maob, Etnk1, Smarcd1, Hs3st1, Mbd5, Slc20a2,
Slc5a3, Nrp2, Zfyve16, Setd1a, Vps26a, Btg1, Pard6b, Serpine2, Dtx4, Atxn1l, Katnal1, Rbm7, BC005561, Tet2, Tbp, Lpin1, Slc37a2, Mier3, Gimap3, Csde1, Kmo, Asf1b, Epcam, Cep83, Nol4l,
Npc2, Taf1, Zfc3h1, Pstpip1, Ywhaq, Mppe1, Igf2r, Tmsb4x, Usp34, Mybl1, Marchf2, Acap2, Mtmr12, Sbno1, Zfand2a, Lifr, Zbtb35, Resf1, Adamts5, Cyp39a1, Creg1, Exo5, Heg1, Herc2, Pik3ip1,
Ube2g1, Herc4, Adarb1, Rnpepl1, Panx1, Fsd2, Srsf7, Arel1, Tspan5, Pxylp1, Kalrn, C5ar2, Atp7a, Plxnb2, Cspg4, E2f3, Entrep3, Stam, Foxa2, Sipa1l1, Clcn5, Ltbr, Cul7, Ccdc171, Lrpprc,
Rmc1, Sox9, Ceacam1, Fermt2, Zmym6, Lamp2, Neu1, Tln1, Tgoln1, Daam1, Rhot1, Fastkd3, Ldb1, Zkscan3, Wdr45b, Mex3b, Ppm1a, Zbtb6, Impdh1, Xrn1, Fam89b, Cct5, Oard1, Cep85, Gripap1,
Kcnj2, Rnf125, Mylk, Urgcp, Ski, Edem2, Ppp6r3, Ikzf1, Csf1, Ube2d3, Lnpep, Ccna2, Stx7, Fbxw5, Zxdc, Upf2, Dock11, Xpot, Mfsd6

Targets supported by HITS-CLIP, qCLASH (8):
- Asxl2 (ASXL transcriptional regulator 2)
- Cpeb2 (cytoplasmic polyadenylation element binding protein 2)
- Fam120a (family with sequence similarity 120, member A)
- Nmt2 (N-myristoyltransferase 2)
- Rnf139 (ring finger protein 139)
- Ttf2 (transcription termination factor, RNA polymerase II)
- Vps29 (VPS29 retromer complex component)
- Vps37a (vacuolar protein sorting 37A)

Targets supported by qCLASH (2):
- Morf4l1 (mortality factor 4 like 1)
- Pabpc1 (poly(A) binding protein, cytoplasmic 1)
